# Salmonella infection

Organism: Homo sapiens
Source: miEAA, miRPathDB KEGG mature

microRNAs (23):
hsa-miR-1-3p, hsa-miR-124-3p, hsa-miR-139-5p, hsa-miR-144-5p, hsa-miR-146a-5p, hsa-miR-149-5p, hsa-miR-155-5p, hsa-miR-200c-3p, hsa-miR-203a-3p, hsa-miR-216b-5p, hsa-miR-221-3p, hsa-miR-223-3p, hsa-miR-425-3p, hsa-miR-4260, hsa-miR-450a-2-3p, hsa-miR-451a, hsa-miR-4783-5p, hsa-miR-550a-3p, hsa-miR-5572, hsa-miR-626, hsa-miR-668-3p, hsa-miR-6876-3p, hsa-miR-9-3p
